Organism: Homo sapiens
Source: miEAA, miRTarBase mature

microRNAs (9):
hsa-miR-3678-3p, hsa-miR-124-3p, hsa-miR-1185-1-3p, hsa-miR-3622a-5p, hsa-miR-2467-3p, hsa-miR-936, hsa-miR-605-3p, hsa-miR-1185-2-3p, hsa-miR-3154

microRNA set: TMEM104
